C3orf17
Homo sapiens, miEAA, NPInter mature

microRNAs (17):
hsa-miR-96-5p, hsa-miR-502-5p, hsa-miR-182-3p, hsa-miR-582-3p, hsa-miR-501-3p, hsa-miR-502-3p, hsa-miR-1271-3p, hsa-miR-505-3p, hsa-miR-1251-5p, hsa-miR-187-3p, hsa-miR-217-5p, hsa-miR-28-3p, hsa-miR-1283, hsa-miR-568, hsa-miR-132-3p, hsa-miR-212-5p, hsa-miR-9-5p
